Organism: Xenopus tropicalis
Source: Alliance of Genome Resources disease annotations
Evidence codes: IEA electronic annotation

Associated genes (3):
- dcx (doublecortin): implicated via orthology, IEA based on DCX (Hsa), Dcx (Rno)
- eml2 (EMAP like 2): implicated via orthology, IEA based on EML1 (Hsa), Eml1 (Mmu), Eml1 (Rno)
- wdr75 (WD repeat domain 75): implicated via orthology, IEA based on NAN1 (Sce)

Disease: subcortical band heterotopia
A congenital nervous system abnormality characterized by migration of neurons to ectopic locations in the brain where the neurons form areas that appear as band-like clusters of white tissue underneath the gray tissue of the cerebral cortex.
Identifier: DOID:0111169
Synonyms: band heterotopia; band heterotopia of brain; BH; bilateral subcortical heterotopia; DC syndrome; double cortex
Parent terms: is a congenital nervous system abnormality
